adsorbed
Homo sapiens, Harmonizome dataset GeneRIF Biological Term Annotations

Set type: biological term
Association: gene-biological term associations from literature-supported statements describing functions of genes
Measurement: association by literature curation

Genes (15):
LAMA5, VWF, PRF1, SPAG9, CHI3L1, ITGA6, ITGA2B, MPO, GP1BB, ITGB3, ADA, GP5, GP9, GP1BA, NTS
